Gene list: BL-41
Species: Homo sapiens
Database: Harmonizome dataset COSMIC Cell Line Gene Mutation Profiles
Description: Human Burkitt lymphoma cell line; established from the tumor tissue of an 8-year-old Caucasian boy with Burkitt lymphoma. (BRENDA Tissue and Enzyme Source Ontology, BTO_0003854)
Set type: cell line
Association: gene-cell line associations by mutation of gene in cell line
Measurement: gene mutation by data aggregation

Genes (377):
ZBTB43 MUC16 PRELP KIAA1958 EBF4 SGIP1 ABCA5 NUP188 PLEKHA4 GPC4 SH3BP4 SCRIB ANKH DNAJC3 ZFYVE19 PRDM8 TMEM126A SULF1 ID3 WNK1 URB2 CES1 CAPN9 PLEKHG4B CNKSR1
ZFR2 QPCT LRRC71 HELZ2 OR51L1 GASK1B MBTPS1 INSRR TMPRSS15 GPR179 ZNF792 ACSL4 KRT17P1 SWAP70 LIPG KIAA1217 CASP1 MAST1 SEPTIN1 NHSL1 ELOA2 GRID1 NEURL4 RNF220 MAGEA6
MANSC4 HACL1 CCND3 MTG2 SPTBN5 DNAJA3 ZNF335 DST ASTN2 PGLYRP4 MDN1 GPR85 AGAP1 ZNF750 RNF43 LRP1B MTHFSD KRT16 CD163L1 NR2C2 TMEM81 ZNF737 COL4A2 ERC2 ZKSCAN3
ABCC11 IGF2BP1 COL5A2 WDR64 AFAP1 SH3TC2 HMGCL MAN2A2 KREMEN1 MINAR1 ZC3H14 ZFHX2 GRK4 OPN5 AGXT2 GPSM1 TDH RGS3 CLEC12A COL19A1 MLC1 NUDT17 C4BPB SYNE1 CBLL1
PRG4 YIF1A CELF3 SLC22A7 MYH7 NR2F2 BHLHE40 PRAG1 TP53I13 PFKP TTN CAVIN1 VTCN1 CDH23 IGLL5 ZBTB45 CD70 H2AC7 TRPS1 EFHB GRIN2C NTMT2 ANKFN1 ARHGAP23 EYS
STAC DOP1A H19 CLDN4 MTOR SMS EPHA10 SARDH CHD1L SEC16B ZNF180 KIAA1671 MUC19 BRPF1 PCBP1 ZFHX4 SEMG1 SYT8 ARID1A KIF19 WIPF3 NKAIN1 PLXNA4 OR11A1 IMPG2
RUNDC3A JCAD MLNR SANBR CCDC146 MUCL3 HIVEP2 EMILIN2 CELSR1 PYROXD2 ERCC6 EVC2 ZSCAN20 OSBPL5 MSR1 HSPA6 PTPRN2 PRRC2C IL22RA1 MACC1 VCAM1 FBF1 FSTL5 MYC FCHO2
BTBD17 DTHD1 LECT2 CTTNBP2 LRRC19 SI SLC26A9 SELE BCO2 KLK3 TAPBP ZSWIM3 UHRF1 TET1 MKI67 GFRA1 HSD17B1 F11 MAP3K4 CLIC3 RASGRF2 TNXB WDFY4 NDST2 DCSTAMP
FRYL NRAP WDR76 NFE2L3 FHIP2A ADRA1A FMO3 BNC2 NPY4R RALA FOXH1 DDX56 HMGXB4 SLC5A4 CGNL1 SLC26A4 PIK3C3 LCE1E ACE SLC26A8 TMPO TRIM27 TANC2 SMTN TIPE3
ALDH2 CAPN13 ACOX3 WDR24 LRP10 MAST4 TLE1 OGDH JAKMIP2 CNTNAP2 RB1CC1 TAS2R60 ZFP64 KRTAP5-11 FGF13 PPP2R2D EXOC8 SENP1 PDXDC2P-NPIPB14P XRCC2 PLXNA1 MYO1A FLNC KMT2D AGO2
THEMIS FBXL13 IGF1R BSX ANO8 USP11 MAPRE3 UBR2 PHF21B ODAD3 COL10A1 CPSF1 SELP BOD1L1 DDX21 WWC2 BRD8 FER1L5 ALPK2 FLRT1 PEX1 PITPNM2 NCAM1 PLEKHA6 TRERF1
GAB2 H1-4 TTI1 CSMD1 FGD5 FLNA DLG2 PMFBP1 DOCK1 STK38 TG SKOR1 GBP5 GUCY1A1 NDUFAF3 AK9 SORCS2 FAM135A CELSR3 SNAP47 TAF3 PLCH1 SCML4 ZC3H18 HRH1
PCDH15 MAP4K4 SUSD2 LRRC10 LRRC61 KCTD8 SYNE2 ZNF212 COL9A1 CYP4B1 GADL1 SOX13 OPA1 MMP9 TP53 TTLL13 CAMKV HP ASPM NPAS3 MVD OR4F17 NPR3 MAP2 TFDP1
PIWIL2 WNT2 MPO MAPK15 MYH11 RHPN2 MDH1B TIAM2 SPEN CUX2 FEZF1 NUP153 RIC1 TMEM26 FAM149A MEA1 ZNF688 TRIM26 PINK1 ENTPD6 SLC2A10 KRT75 CEP290 GNA13 CAMSAP3
COL6A1 EFCAB5 AGMO UACA NSMCE3 GYS2 USF3 SPG11 CCDC125 MYOM2 TMC1 SRGAP3 SHKBP1 IGSF3 ADGRF5 ELAPOR1 PCDHB12 PRORP PLEKHM3 SEMG2 ADGB NPEPPS CSKMT SHISA5 PRUNE2
KRTAP29-1 SMPD2
